HOXB5 (homeobox B5)
Homo sapiens, ChEA3 tissue library, breast

Content: genes co-expressed with the factor in samples of this tissue

Co-expressed genes (300):
HOXB6, HOXB4, HOXB3, HOXB8, FOXG1, RP11-434D2.9, MTCO1P55, CFAP276, ITGB1BP2, RP5-1065J22.4, RP11-751K21.1, MAP3K12, ZNF79, HOXB9, TLE4, DRC9, GPR151, RP11-480G7.2, ZIC5, CCDC17, NDUFS7, RP1-313L4.4, RP11-777B9.1, HOXD11, CICP16,
BRAT1, TRIM41, OR4A14P, KDELR3, MSH4, MPI, IPO9, RPL15P4, FAM217A, EIF5P2, CAND2, DCLK2, RP11-203L2.3, CTB-180A7.8, SLC10A5, SLFNL1, CHRNB2, CTD-3105H18.16, RP5-1099C19.2, WDR38, CIBAR1P1, AC004980.7, SIAE, AC006014.8, MTATP6P15,
RP11-1079K10.1, FOXE1, SAXO1, PHKA1P1, KRABD2, LENEP, LEAP2, C6orf52, TMOD4, HOXC4, AL365181.1, CTC-281F24.5, SNX32, KLB, ZCCHC18, LNP1, GLT8D1, NDUFB9P1, RBBP4, CCDC181, ZNF326, CSPG5, PURG, COX20, CFAP141,
PTBP2, BTBD18, METTL21C, OAZ2, RP11-345F18.1, KRT8P29, LRCH2, EN2, ENOX1, RNF32, PPOX, HOXD13, HOXB7, RP11-757F18.3, RPEP3, EIF4EBP1P1, RBM26, SMARCE1P6, TXLNA, OGFOD1P1, IL40, POLG2, ZIC2, MFAP2, RP11-63K6.4,
ACP4, THY1, TRO, TRNAU1AP, LINC02693, TTI2, RSPO2, HNRNPH1P1, SCGB1D1, TAS2R3, RP11-488L18.3, HEY1, CCT4P1, ARL10, KIF7, RPL39P40, GGCX, NXPE2P1, DACH1, OR7E16P, RP11-123J14.1, ATP6V1G2, PTCH2, MEGF11, SMLR1,
IL5, PAPOLB, SETP7, PJVK, RP3-419C19.2, RP11-15D14.2, RP11-529G21.3, GAPDHP24, PHKBP2, RP11-511B23.4, PGAM3P, RP4-590F24.1, CCDC138, CTC-498M16.3, PNMA3, HMGB1P46, SMIM10, RP5-1166A24.1, BP-2171C21.6, RP11-536C10.21, SP9, POU4F1, HNRNPA1P16, PLA2G12AP1, RP11-681L4.2,
RPL36P19, PRSS12, RP11-513O17.1, SCAND2P, FOXD4L6, NPTX1, NXPH2, RP11-758G22.2, RP11-46B11.2, MESTP1, OR5B17, UCHL1, RNY4P13, RPL36AP55, CNTNAP1, RPS27P14, C8orf88, CD70, RP11-252O18.3, SLC4A11, RPS15AP27, C22orf15, PAX6, RTL10, TRIM52,
PFN1P8, SARM1, PIWIL4, AC005822.1, AL109927.1, CT45A7, C3orf80, ZNF839P1, RYKP1, CTD-2124B8.2, RP11-79D8.2, SIX1, HTR1B, AC009506.2, AC073410.1, DIRAS1, HOXC6, TSPAN7, RP11-259G18.1, SRSF4, GPS2, SOWAHD, FOXF1, RP11-486O13.3, BMS1P9,
UBL5P4, INA, P3H3, CH507-42P11.1, SCN9A, RPL31P12, TMEM107, RP11-611L7.2, TMED6, ZC3H10, GTF2IP9, PDE7B, GS1-115G20.2, EEF1DP5, DBIL5P, HAUS6, SNHG28, HNRNPA3P14, C20orf141, EBAG9P1, BDKRB1, DNAJB4, IGHV3-38, MCMDC2, RIC8B,
RP11-287D1.3, CPSF4L, SALL1, SPON2, RP11-486G15.1, DIS3, RPS27AP2, OR7E31P, ZNF446, RABGGTB, AC011530.4, MAGED4, LRTM1, LOXL2, CRYGD, KRT18P5, TMEM252, CRYBA1, OPN1SW, DYNLT2, MTCO2P22, XX-FW81066F1.2, FOXF2, UTP6, RP3-423B22.5,
IRS4, OR6L2P, AC011043.2, AC011841.1, RP11-797H7.1, IGF2BP1, AGGF1P2, RUNDC3A, FOXR2, RP11-216N14.7, RPS6KL1, NRSN2, AC138517.4, EFEMP2, GUCA1B, FAM110B, AGAP14P, ALPK2, DFFA, MYBL1, GPR162, DIPK1A, PPP1R14BP2, GLRA1, PSIP1,
CDKN2C, CSNK1A1L, SERINC4, BCDIN3D, RPL31P40, PSMC3IP, SFXN2, GOLGA8O, RAD52, TCEA1P4, DERL3, TMX2-CTNND1, MTCYBP23, CTB-60B18.10, COA7, CTD-2583A14.10, WNT5B, CLN5, RSRP1, STXBP5L, CCDC92B, IGLVI-38, LRRC7, FGF5, LRRC37A
